Gene group: Dynein subunits (DYN)
Species: Drosophila melanogaster
Database: FlyBase gene groups
Identifier: FBgg0000364
Child terms with annotated genes: Dynein light intermediate chains (DYN-LIC) (2); Dynein heavy chains (DYN-HC) (13); Dynein intermediate chains (DYN-IC) (15); Dynein light chains (DYN-LC) (11)

Dynein light intermediate chains (DYN-LIC) (2):
- CG3769 (uncharacterized protein)
- Dlic (Dynein light intermediate chain)

Dynein heavy chains (DYN-HC) (13):
Dhc36C Dhc1 btv Dhc16F kl-2 kl-5 Dhc98D Dhc93AB Dhc64C Dhc62B Dnah3 CG3339 kl-3

Dynein intermediate chains (DYN-IC) (15):
- CG10859 (uncharacterized protein)
- CG13930 (uncharacterized protein)
- CG1571 (uncharacterized protein)
- CG9313 (uncharacterized protein)
- Dic61B (Dynein intermediate chain at 61B)
- Dnai2 (dynein, axonemal, intermediate chain 2)
- mmm (missing minor mitochondria)
- Sdic1 (Sperm-specific dynein intermediate chain 1)
- Sdic2 (Sperm-specific dynein intermediate chain 2)
- Sdic3 (Sperm-specific dynein intermediate chain 3)
- Sdic4 (Sperm-specific dynein intermediate chain 4)
- SdicA (Sperm-specific dynein intermediate chain A)
- SdicB (Sperm-specific dynein intermediate chain B)
- SdicC (Sperm-specific dynein intermediate chain C)
- sw (short wing)

Dynein light chains (DYN-LC) (11):
- Dlc90F (Dynein light chain 90F)
- ODA-Dnal1 (Outer dynein arm dynein axonemal light chain 1)
- robl (roadblock)
- CG7276 (uncharacterized protein)
- Dnali1 (Dynein axonemal light intermediate chain 1)
- CG5359 (uncharacterized protein)
- robl22E (robl22E)
- ctp (cut up)
- Cdlc2 (Cytoplasmic dynein light chain 2)
- robl37BC (robl37BC)
- robl62A (robl62A)
